Pathway: insulin responsive facilitative sugar transporter mediated glucose transport pathway
Species: Rattus norvegicus
Database: Rat Genome Database Pathway Ontology annotations
Description: The GLUT family contains 14 members in mammals which can be grouped into 3 classes based on sequence similarities. The members of group I (best characterized) and of group III transporters facilitate glucose transport. Of the three members of group I, Slc2a4 (Glut4), is involved in insulin-mediated uptake of glucose in the heart, skeletal muscle and adipose tissue. The response - central to glucose homeostasis - brings together several signaling and trafficking events.
Identifier: PW:0000639
Parent terms: is a facilitative sugar transporter mediated glucose transport pathway
Child terms with annotated genes: altered insulin responsive facilitative sugar transporter mediated glucose transport pathway (2)
Evidence codes: IDA direct assay; IMP mutant phenotype; ISO sequence orthology; TAS traceable author statement

Genes annotated directly (54):
- Actr2 (actin related protein 2): IMP PMID:20739464
- Actr3 (actin related protein 3): IMP PMID:20739464
- Akt1 (AKT serine/threonine kinase 1): IMP PMID:11311245; ISO from PID
- Akt2 (AKT serine/threonine kinase 2): IMP PMID:11311245; ISO from PID; ISO PMID:17629673; 1 more
- Arpc1a (actin related protein 2/3 complex, subunit 1A): ISO PMID:20739464
- Arpc1b (actin related protein 2/3 complex, subunit 1B): ISO PMID:20739464
- Arpc2 (actin related protein 2/3 complex, subunit 2): IMP PMID:20739464
- Arpc3 (actin related protein 2/3 complex, subunit 3): ISO PMID:20739464
- Arpc4 (actin related protein 2/3 complex, subunit 4): ISO PMID:20739464
- Arpc5 (actin related protein 2/3 complex, subunit 5): ISO PMID:20739464
- Baiap2 (BAR/IMD domain containing adaptor protein 2): ISO PMID:24613967
- Cbl (Cbl proto-oncogene): ISO PMID:24613967
- Cfl1 (cofilin 1): IMP PMID:20739464
- Crk (CRK proto-oncogene, adaptor protein): ISO PMID:24613967
- Cyfip1 (cytoplasmic FMR1 interacting protein 1): ISO PMID:24613967
- Dennd1c (DENN domain containing 1C): ISO PMID:24598362
- Dennd4a (DENN domain containing 4A): ISO PMID:24598362
- Dennd4b (DENN domain containing 4B): ISO PMID:24598362
- Dennd4c (DENN domain containing 4C): ISO PMID:24598362
- Iqgap1 (IQ motif containing GTPase activating protein 1): ISO PMID:24613967
- Kif3a (kinesin family member 3a): ISO PMID:24613967
- Kif5b (kinesin family member 5B): ISO PMID:24613967
- Limk1 (LIM domain kinase 1): IMP PMID:20739464
- Lnpep (leucyl and cystinyl aminopeptidase): IMP PMID:16967782; ISO from PID; ISO PMID:17717074
- Myo1c (myosin 1C): ISO PMID:24613967
- Myo5a (myosin VA): ISO PMID:18570632; ISO PMID:24613967
- Myo5b (myosin Vb): ISO PMID:24613967
- Pak1 (p21 (RAC1) activated kinase 1): ISO PMID:24613967
- Plekhg4 (pleckstrin homology and RhoGEF domain containing G4): ISO PMID:24613967
- Prex1 (phosphatidylinositol-3,4,5-trisphosphate-dependent Rac exchange factor 1): ISO PMID:24613967
- Rab10 (RAB10, member RAS oncogene family): ISO PMID:17629673; ISO PMID:17717074; ISO PMID:18570632; 1 more
- Rab11a (RAB11a, member RAS oncogene family): ISO PMID:17629673; ISO PMID:18570632
- Rab13 (RAB13, member RAS oncogene family): TAS PMID:24598362
- Rab14 (RAB14, member RAS oncogene family): IMP PMID:18701652; ISO PMID:17629673; ISO PMID:17717074; 1 more
- Rab2a (RAB2A, member RAS oncogene family): ISO PMID:17629673; ISO PMID:17717074; ISO PMID:18570632
- Rab3ip (RAB3A interacting protein): ISO PMID:24598362
- Rab4a (RAB4A, member RAS oncogene family): IMP PMID:8013658; ISO PMID:17629673; ISO PMID:18570632
- Rab5a (RAB5A, member RAS oncogene family): ISO PMID:17629673
- Rab8a (RAB8A, member RAS oncogene family): IMP PMID:18701652; ISO PMID:17629673; ISO PMID:17717074; 1 more
- Rab8b (RAB8B, member RAS oncogene family): ISO PMID:18570632
- Rac1 (Rac family small GTPase 1): ISO PMID:24613967
- Rapgef1 (Rap guanine nucleotide exchange factor 1): ISO PMID:24613967
- Rhoq (ras homolog family member Q): ISO from PID; ISO PMID:24613967
- Slc2a4 (solute carrier family 2 member 4): IDA PMID:2211693; IMP PMID:8013658; ISO from PID; 3 more
- Snap23 (synaptosome associated protein 23): ISO PMID:17717074; ISO PMID:18570632
- Sorbs1 (sorbin and SH3 domain containing 1): ISO PMID:24613967
- Ssh1 (slingshot protein phosphatase 1): IMP PMID:20739464
- Stx4 (syntaxin 4): ISO from PID; ISO PMID:17717074; ISO PMID:18570632
- Stxbp3 (syntaxin binding protein 3): ISO PMID:17717074; ISO PMID:18570632
- Stxbp4 (syntaxin binding protein 4): ISO from PID; ISO PMID:17629673
- Tbc1d1 (TBC1 domain family member 1): TAS PMID:24598362
- Tbc1d4 (TBC1 domain family, member 4): ISO PMID:17717074
- Tiam1 (TIAM Rac1 associated GEF 1): ISO PMID:24613967
- Vamp2 (vesicle-associated membrane protein 2): ISO from PID; ISO PMID:17717074; ISO PMID:18570632

Genes annotated directly: ISO from PID (20):
- Asip (agouti signaling protein)
- Calm1 (calmodulin 1)
- Calm2 (calmodulin 2)
- Calm3 (calmodulin 3)
- Gsk3b (glycogen synthase kinase 3 beta)
- Gys1 (glycogen synthase 1)
- Ins2 (insulin 2)
- Insr (insulin receptor)
- Ppp1cc (protein phosphatase 1 catalytic subunit gamma)
- Ppp1r3a (protein phosphatase 1, regulatory subunit 3A)
- Prkci (protein kinase C, iota)
- Prkcz (protein kinase C, zeta)
- Sfn (stratifin)
- Trip10 (thyroid hormone receptor interactor 10)
- Ywhab (tyrosine 3-monooxygenase/tryptophan 5-monooxygenase activation protein, beta)
- Ywhae (tyrosine 3-monooxygenase/tryptophan 5-monooxygenase activation protein, epsilon)
- Ywhag (tyrosine 3-monooxygenase/tryptophan 5-monooxygenase activation protein, gamma)
- Ywhah (tyrosine 3-monooxygenase/tryptophan 5-monooxygenase activation protein, eta)
- Ywhaq (tyrosine 3-monooxygenase/tryptophan 5-monooxygenase activation protein, theta)
- Ywhaz (tyrosine 3-monooxygenase/tryptophan 5-monooxygenase activation protein, zeta)
